Organism: Homo sapiens
Source: Human Phenotype Ontology gene annotations

Genes with this phenotype in their diseases (3):
- ENPP1 (ectonucleotide pyrophosphatase/phosphodiesterase 1): Generalized arterial calcification of infancy (ORPHA:51608, frequent)
- STAT1 (signal transducer and activator of transcription 1): STAT1-related autoimmune enteropathy and endocrinopathy-susceptibility to chronic infections syndrome (ORPHA:391487, occasional)
- ABCC6 (ATP binding cassette subfamily C member 6): pseudoxanthoma elasticum (OMIM:177850); Generalized arterial calcification of infancy (ORPHA:51608, frequent)

Phenotype: Medial calcification of large arteries
Calcification, that is, pathological deposition of calcium salts in the tunica media of large (conduit) arteries.
Identifier: HP:0004966
Parent terms: is a Medial arterial calcification
